Organism: Canis lupus familiaris
Source: Gene Ontology annotations
Aspect: biological process
Evidence codes: IEA electronic annotation

Genes annotated directly (3):
- FFAR2 (free fatty acid receptor 2): involved in, IEA
- OTUD7B (OTU deubiquitinase 7B): involved in, IEA
- A0A8I3MKX3: involved in, IEA

Further genes annotated to more specific terms (20):
PLA2G1B, H2BC21, A0A8I3NV88, BPIFB1, ZBTB46, H2BC26, APOA4, PIGR, CLDN2, A0A8I3PWM3, GP2, LOC119877882, H2BC15, DEFB1, A0A8I3NGE8, RAB17, A0A8I3PS44, LTF, H2BC3, A0A8I3NWA6

GO term: mucosal immune response
An immune response taking place in mucosal tissues, including those of the intestinal tract, nasal and upper respiratory tract, and genital tract.
Identifier: GO:0002385
Parent terms: is a organ or tissue specific immune response
Child terms with annotated genes: innate immune response in mucosa (16); antigen sampling in mucosal-associated lymphoid tissue (1); immunoglobulin transcytosis in epithelial cells mediated by polymeric immunoglobulin receptor (2); mucosal tolerance induction (1)
